GO term: saccharopine dehydrogenase activity
Species: Rattus norvegicus
Database: Gene Ontology annotations
Description: Catalysis of the cleavage of N6-(L-1,3-dicarboxypropyl)-L-lysine to release an amino acid (lysine or glutamate), with the concomitant reduction of an electron acceptor.
Identifier: GO:0004753
Parent terms: is a oxidoreductase activity, acting on the CH-NH group of donors, NAD or NADP as acceptor
Child terms with annotated genes: saccharopine dehydrogenase (NADP+, L-lysine-forming) activity (1); saccharopine dehydrogenase (NAD+, L-glutamate-forming) activity (1)
Aspect: molecular function
Evidence codes: IBA biological aspect of ancestor

Genes annotated directly (1):
- Aass (aminoadipate-semialdehyde synthase): enables, IBA
